# GC B DLBCL SURVIVAL

Organism: Homo sapiens
Source: SignatureDB (Staudt laboratory)

Genes (1):
BCL6 GCET2 SERPINA9
